# ZNF585A

Organism: Homo sapiens
Source: miEAA, miRTarBase mature

microRNAs (32):
hsa-miR-5694 hsa-miR-3136-3p hsa-miR-4436b-5p hsa-miR-7155-3p hsa-miR-381-3p hsa-miR-504-5p hsa-miR-300 hsa-miR-1185-2-3p hsa-miR-4308 hsa-miR-766-3p hsa-miR-98-3p hsa-miR-338-5p hsa-miR-8485 hsa-miR-3925-3p hsa-let-7f-2-3p hsa-miR-4731-3p hsa-miR-195-3p hsa-miR-16-2-3p hsa-let-7b-3p hsa-let-7a-3p hsa-miR-4457 hsa-miR-4292 hsa-miR-6729-3p hsa-miR-4801 hsa-miR-4789-5p
hsa-miR-1288-5p hsa-miR-3620-3p hsa-let-7f-1-3p hsa-miR-4666a-3p hsa-miR-6791-5p hsa-miR-488-5p hsa-miR-1185-1-3p
